# acyl-CoA 6-desaturase activity

Organism: Macaca mulatta
Source: Gene Ontology annotations
Aspect: molecular function
Evidence codes: IEA electronic annotation

Catalysis of the introduction of a cis double bond at carbon 6 of acyl-CoAs, introducing a new double bond between a pre-existing double bond and the carboxyl-end of the fatty acid. Specific reactions include: (9Z,12Z)-octadecadienoyl-CoA + 2 Fe(II)-[cytochrome b5] + 2 H+ + O2 = (6Z,9Z,12Z)-octadecatrienoyl-CoA + 2 Fe(III)-[cytochrome b5] + 2 H2O; and (9Z,12Z,15Z)-octadecatrienoyl-CoA + 2 Fe(II)-[cytochrome b5] + O2 + 2 H+ = (6Z,9Z,12Z,15Z)-octadecatetraenoyl-CoA + 2 Fe(III)-[cytochrome b5] + 2 H2O.

Genes annotated directly (1):
- FADS2 (fatty acid desaturase 2): enables, IEA

Identifier: GO:0016213
Synonyms: linoleoyl CoA desaturase activity; linoleoyl-CoA desaturase activity; linoleoyl-coenzyme A desaturase activity
Parent terms: is a acyl-CoA desaturase activity
